Organism: Homo sapiens
Source: Rat Genome Database disease ontology annotations
Further genes annotated only to more specific terms: 343
Evidence codes: EXP inferred from experiment

Genes annotated directly (1):
- MYC (MYC proto-oncogene, bHLH transcription factor): EXP from CTD PMID:8761367

Disease: neuroectodermal tumor
Malignant neoplasms arising in the neuroectoderm, the portion of the ectoderm of the early embryo that gives rise to the central and peripheral nervous systems, including some glial cells.
Identifier: DOID:171
Synonyms: neuroectodermal tumors; primitive neuroectodermal neoplasm
Parent terms: is a nervous system cancer; is a Germ Cell and Embryonal Neoplasms; is a Nerve Tissue Neoplasms
Child terms with annotated genes: neuroendocrine tumor (175); craniopharyngioma (8); astroblastoma (202)
